# PMC5752532-oncotarget-08-109436-s004.xlsx-Cancer Vs Normal-down-Focal Adhesion

Organism: Homo sapiens
Source: Enrichr library Rummagene signatures
Set type: gene sets mined from supplementary tables of open-access papers
Resource: https://rummagene.com/

Labelled down (26):
- ACTN2 (actinin alpha 2)
- CAV1 (caveolin 1)
- CAV3 (caveolin 3)
- CCND1 (cyclin D1)
- CCND2 (cyclin D2)
- COL5A3 (collagen type V alpha 3 chain)
- HGF (hepatocyte growth factor)
- ILK (integrin linked kinase)
- ITGA7 (integrin subunit alpha 7)
- ITGA8 (integrin subunit alpha 8)
- ITGB5 (integrin subunit beta 5)
- JUN (Jun proto-oncogene, AP-1 transcription factor subunit)
- KDR (kinase insert domain receptor)
- LAMA2 (laminin subunit alpha 2)
- MAPK3 (mitogen-activated protein kinase 3)
- PARVA (parvin alpha)
- PDGFD (platelet derived growth factor D)
- PDGFRA (platelet derived growth factor receptor alpha)
- PDGFRB (platelet derived growth factor receptor beta)
- PIK3R2 (phosphoinositide-3-kinase regulatory subunit 2)
- RELN (reelin)
- SHC2 (SHC adaptor protein 2)
- SHC3 (SHC adaptor protein 3)
- VEGFD (vascular endothelial growth factor D)
- VTN (vitronectin)
- VWF (von Willebrand factor)

Study: PMC5752532
